resistance to chemicals: normal (tacrolimus)
Saccharomyces cerevisiae S288C, Saccharomyces Genome Database phenotype annotations

Parent terms: is a resistance to chemicals: normal

Genes whose perturbation gives this phenotype (1):
- CNA1 (calcineurin catalytic subunit A): null, classical genetics, identified in a CsA-FK506-sensitive strain PMID:7540976
